microRNA set: regulation of glucose mediated signaling pathway (GO:1902659)
Species: Homo sapiens
Database: miEAA, GO Annotations indirect mature

microRNAs (88):
hsa-miR-3175, hsa-miR-4481, hsa-miR-140-3p, hsa-miR-519c-3p, hsa-miR-7845-5p, hsa-miR-6745, hsa-miR-8064, hsa-miR-6511a-5p, hsa-miR-4664-5p, hsa-miR-6508-3p, hsa-miR-4525, hsa-miR-466, hsa-miR-8485, hsa-miR-450b-5p, hsa-miR-3202, hsa-miR-6783-5p, hsa-miR-6878-5p, hsa-miR-507, hsa-miR-1275, hsa-miR-328-3p, hsa-miR-491-5p, hsa-miR-6742-5p, hsa-miR-760, hsa-miR-1-3p, hsa-miR-26a-5p,
hsa-miR-10a-5p, hsa-miR-18a-3p, hsa-miR-4665-5p, hsa-miR-3657, hsa-miR-328-5p, hsa-miR-4475, hsa-miR-4672, hsa-miR-4755-3p, hsa-miR-3941, hsa-miR-342-3p, hsa-miR-4651, hsa-miR-6871-5p, hsa-miR-1233-5p, hsa-miR-6812-5p, hsa-miR-4726-5p, hsa-miR-625-5p, hsa-miR-6756-5p, hsa-miR-6763-5p, hsa-miR-4745-5p, hsa-miR-6870-5p, hsa-miR-362-3p, hsa-miR-557, hsa-miR-1197, hsa-miR-4640-5p, hsa-miR-4795-5p,
hsa-miR-6819-5p, hsa-miR-3117-3p, hsa-miR-3680-3p, hsa-miR-6798-5p, hsa-miR-6716-5p, hsa-miR-1293, hsa-miR-6825-5p, hsa-miR-3150a-3p, hsa-miR-329-3p, hsa-miR-4476, hsa-miR-939-5p, hsa-miR-122-5p, hsa-miR-1296-3p, hsa-miR-6766-5p, hsa-miR-519b-3p, hsa-miR-6885-5p, hsa-miR-6876-5p, hsa-miR-342-5p, hsa-miR-298, hsa-miR-6124, hsa-miR-363-5p, hsa-miR-589-3p, hsa-miR-6809-5p, hsa-miR-484, hsa-miR-216b-3p,
hsa-miR-3179, hsa-miR-7111-5p, hsa-miR-519a-3p, hsa-miR-5698, hsa-miR-1343-5p, hsa-miR-6748-5p, hsa-miR-4483, hsa-miR-608, hsa-miR-6747-5p, hsa-miR-603, hsa-miR-6737-5p, hsa-miR-4723-5p, hsa-miR-5010-5p
